Mybbp1a (MYB binding protein (P160) 1a)
Mus musculus, RegNetwork

Targets (44):
Bysl, Aimp2, Myod1, Polr1a, Eed, Poli, Nop56, Hdac1, Hdac2, Rrp1b, Gnl3, Nfe2, Rrp12, Wdr74, Ppan, Dmrt2, Sdad1, Pwp2, Aire, Pknox1, Bop1, Cry1, Smarca2, Nanog, Ddx21,
Lyar, Noc4l, Nop2, Smarca4, L3mbtl2, Ppargc1a, Casp7, Pa2g4, Ruvbl1, Ftsj3, Nat10, Nacc1, Utp4, Wdr43, Prmt5, Srm, Rnf2, Cdk9, Gart
